NONMMUG031740
Mus musculus, miEAA, NPInter precursor

microRNAs (3):
- mmu-mir-23a
- mmu-mir-494
- mmu-mir-23b
